Relations of Homo sapiens GOT2 in MSigDB transcription factor motif sets, through Pathway Commons

GOT2 has its expression controlled by AR; NR3C1.